Transcription factor: NR5A2 (nuclear receptor subfamily 5 group A member 2) (part 1 of 2)
Species: Homo sapiens
Database: TFLink, small- and large-scale evidence

Targets (4469):
AAAS, AAGAB, AAMP, AARS2, AASDH, AASS, ABCA1, ABCA13, ABCA3, ABCA5, ABCB10, ABCB11, ABCB5, ABCB6, ABCB8, ABCB9, ABCC11, ABCC3, ABCC4, ABCC5, ABCE1, ABCF1, ABCF3, ABCG1, ABCG5,
ABCG8, ABHD11, ABHD12, ABHD12B, ABHD14A, ABHD14A-ACY1, ABHD14B, ABHD17B, ABHD3, ABHD4, ABHD5, ABRAXAS1, ABT1, ABTB2, ACACA, ACACB, ACAD9, ACADSB, ACAP2, ACAP3, ACBD4, ACHE, ACIN1, ACLY, ACOT6,
ACOT7, ACOT8, ACOX1, ACP3, ACP6, ACSL1, ACSL6, ACSS1, ACSS2, ACTB, ACTMAP, ACTN2, ACTN3, ACTR10, ACTR1A, ACTR3, ACTR6, ACY1, ACYP1, ADAMTS3, ADAMTSL1, ADAP1, ADAP2, ADARB1, ADARB2,
ADCY3, ADCY4, ADD1, ADGRE5, ADGRG6, ADH1B, ADI1, ADIPOR1, ADIPOR2, ADIRF, ADISSP, ADM, ADNP, ADO, ADORA1, ADORA3, ADRM1, AEN, AFAP1, AFF1, AFG1L, AFG3L2, AFMID, AGA, AGAP2,
AGBL5, AGFG2, AGGF1, AGPAT1, AGPAT5, AGR2, AGTPBP1, AGTR1, AGXT, AHCTF1, AHCY, AHCYL1, AHCYL2, AHSA1, AHSA2P, AIF1L, AIFM2, AIMP2, AJUBA, AK1, AK2, AK3, AK7, AKAP1, AKAP10,
AKAP11, AKAP13, AKAP5, AKAP8L, AKAP9, AKNA, AKR1A1, AKR1C3, AKR1E2, AKT1S1, AKT2, ALDH1A2, ALDH1L1, ALDH3A1, ALDH3A2, ALDH3B2, ALDH4A1, ALDOA, ALDOC, ALG5, ALG8, ALG9, ALKBH1, ALKBH2, ALKBH3,
ALKBH7, ALLC, ALOXE3, AMER1, AMN1, AMZ1, AMZ2, ANAPC10, ANAPC15, ANAPC5, ANAPC7, ANGPTL4, ANK2, ANK3, ANKDD1B, ANKHD1, ANKHD1-EIF4EBP3, ANKMY1, ANKRD11, ANKRD13A, ANKRD13D, ANKRD16, ANKRD17, ANKRD18A, ANKRD23,
ANKRD28, ANKRD29, ANKRD37, ANKRD39, ANKRD40, ANKRD50, ANKRD9, ANKS1B, ANKUB1, ANLN, ANO10, ANO4, ANO6, ANP32B, ANP32D, ANTKMT, ANTXR1, ANTXRL, ANXA1, ANXA11, ANXA2, ANXA5, ANXA6, AOPEP, AOX1,
AP1AR, AP1B1, AP1G1, AP1G2, AP3B1, AP3B2, AP3S1, AP4S1, AP5M1, APBB2, APEX1, APH1A, APH1B, APMAP, APOL2, APOL3, APOM, APPL2, APRT, APTX, AQP3, AQP5, ARAP1, ARB2A, ARF3,
ARFGAP2, ARFGAP3, ARFIP1, ARFRP1, ARG2, ARGFX, ARHGAP1, ARHGAP12, ARHGAP15, ARHGAP21, ARHGAP22, ARHGAP24, ARHGAP26, ARHGAP4, ARHGAP40, ARHGAP45, ARHGEF1, ARHGEF10L, ARHGEF12, ARHGEF16, ARHGEF19, ARHGEF2, ARHGEF25, ARHGEF28, ARHGEF33,
ARHGEF37, ARHGEF40, ARID1A, ARID2, ARID3A, ARID5B, ARIH1, ARL1, ARL14EPL, ARL2BP, ARL4D, ARL5A, ARL8B, ARLN, ARMC10, ARMC5, ARMH4, ARNT2, ARPC5, ARPC5L, ARRDC1, ARRDC2, ARRDC4, ARSB, ARSG,
ARSK, ART5, ASAH1, ASAP2, ASB7, ASCC2, ASIC3, ASNS, ASPA, ASPH, ASPM, ASS1, ASTN1, ASXL2, ATAD1, ATAD2, ATF1, ATF2, ATF5, ATF7, ATF7-NPFF, ATG12, ATG14, ATG16L1, ATG16L2,
ATG4D, ATG5, ATG7, ATG9B, ATIC, ATL3, ATM, ATP10D, ATP13A3, ATP13A4, ATP1A1, ATP1B1, ATP2A1, ATP2B4, ATP2C2, ATP5F1B, ATP5F1C, ATP5F1E, ATP5MC1, ATP5MC2, ATP5MC3, ATP5ME, ATP5MF, ATP5MF-PTCD1, ATP5MG,
ATP6V1A, ATP6V1C1, ATP6V1D, ATP6V1E2, ATP6V1G2, ATP6V1G2-DDX39B, ATP6V1H, ATP7B, ATP8B3, ATP9B, ATPSCKMT, ATRNL1, ATXN1L, ATXN2, ATXN2L, ATXN3, ATXN7, ATXN7L1, AURKA, AURKAIP1, AVIL, AVL9, AVPI1, AVPR1A, AXDND1,
AXIN2, AZI2, B3GALNT1, B3GALNT2, B3GALT5, B3GALT6, B3GNT2, B4GALT4, B4GALT5, B4GALT7, B9D1, BAG5, BAG6, BAHCC1, BANF1, BANK1, BANP, BARD1, BARHL2, BATF, BATF3, BAZ2A, BBC3, BBS1, BCAP29,
BCAR1, BCAR3, BCAS1, BCAS3, BCDIN3D, BCKDHA, BCL2, BCL2L1, BCL2L11, BCL2L14, BCL2L2, BCL3, BCL6, BCL6B, BCL7B, BCL7C, BCL9, BCLAF1, BDH1, BDKRB1, BDKRB2, BECN1, BFAR, BHLHE40, BICDL1,
BIRC5, BIRC7, BLCAP, BLM, BLMH, BLNK, BLOC1S1, BLOC1S5, BLTP3A, BLTP3B, BMF, BMP4, BMP8B, BMPR1A, BMPR1B, BMS1, BNIP1, BNIP3, BOLA1, BOLA3, BOP1, BORA, BRAP, BRCC3, BRD2,
BRF2, BRI3, BRI3BP, BRINP2, BRINP3, BRIP1, BRK1, BRME1, BRPF1, BRWD1, BSG, BST2, BTBD1, BTBD18, BTBD19, BTBD3, BTD, BTG2, BTK, BUB1, BUD31, BZW1, C10orf143, C10orf67, C11orf24,
C11orf40, C11orf68, C12orf42, C12orf57, C14orf119, C14orf39, C14orf93, C15orf40, C15orf61, C17orf75, C18orf21, C19orf25, C19orf33, C19orf38, C1GALT1, C1orf21, C1orf226, C1orf50, C1QBP, C1QTNF6, C1QTNF9, C2, C2CD2, C2CD3, C2CD5,
C2orf68, C2orf76, C2orf92, C3orf49, C4orf33, C4orf36, C4orf46, C4orf54, C5AR2, C5orf24, C6orf141, C6orf52, C6orf62, C7, C8orf48, C8orf76, C8orf82, C9orf85, CA11, CA12, CA13, CA2, CAB39, CABLES1, CABLES2,
CABYR, CACNA1A, CACUL1, CACYBP, CADPS, CADPS2, CALM1, CALM2, CALM3, CALML4, CALU, CAMK2D, CAMP, CAMTA1, CAMTA2, CAND1, CANT1, CANX, CAP2, CAPN11, CAPN12, CAPN14, CAPN15, CAPN8, CAPRIN2,
CAPZA2, CARD10, CARD14, CARD19, CARHSP1, CARINH, CARMIL1, CARMIL2, CARS2, CASKIN2, CASP2, CASP7, CASTOR3P, CAT, CATSPERD, CATSPERE, CATSPERG, CATSPERQ, CBFA2T2, CBFA2T3, CBLN3, CBR1, CBR4, CCAR1, CCDC102A,
CCDC102B, CCDC106, CCDC107, CCDC12, CCDC122, CCDC126, CCDC137, CCDC14, CCDC148, CCDC159, CCDC163, CCDC167, CCDC174, CCDC177, CCDC183, CCDC186, CCDC191, CCDC197, CCDC28A, CCDC28A-AS1, CCDC33, CCDC51, CCDC57, CCDC6, CCDC66,
CCDC77, CCDC78, CCDC85C, CCDC88B, CCDC88C, CCDC9, CCDC9B, CCN3, CCN5, CCNA2, CCNB2, CCND1, CCNE1, CCNF, CCNH, CCNJ, CCNL1, CCNP, CCNT1, CCNYL1, CCPG1, CCT5, CCT7, CCT8, CD160,
CD164, CD22, CD247, CD274, CD276, CD2AP, CD36, CD37, CD46, CD55, CD58, CD59, CD68, CD99L2, CDADC1, CDC123, CDC16, CDC25B, CDC26, CDC27, CDC34, CDC42, CDC42BPG, CDC42EP1, CDC42SE1,
CDC42SE2, CDC50A, CDC73, CDCA2, CDCA3, CDCA4, CDCA7L, CDCA8, CDH15, CDH24, CDH26, CDH3, CDH7, CDHR2, CDHR3, CDIP1, CDK10, CDK13, CDK18, CDK2, CDK20, CDK4, CDK5, CDK5RAP1, CDK5RAP2,
CDK5RAP3, CDK9, CDKL2, CDKN2AIP, CDKN3, CDS1, CDYL2, CEACAM5, CEACAM7, CEBPB, CEL, CELF1, CELF3, CELSR1, CELSR2, CELSR3, CEMP1, CENPA, CENPB, CENPBD1P, CENPF, CENPM, CENPN, CENPO, CENPP,
CENPQ, CEP112, CEP128, CEP164, CEP170B, CEP290, CEP295, CEP41, CEP63, CEP68, CEP70, CEP76, CEP85L, CEP89, CEP95, CEPT1, CERS2, CES5A, CETN3, CETP, CFAP20, CFAP221, CFAP276, CFAP299, CFAP45,
CFAP53, CFAP57, CFAP68, CFAP69, CFAP70, CFAP74, CFAP91, CFAP96, CFAP97, CFDP1, CFLAR, CGGBP1, CGN, CGRRF1, CHCHD1, CHCHD10, CHCHD6, CHD1L, CHD3, CHD9, CHDH, CHEK2, CHFR, CHI3L2, CHKA,
CHMP1B, CHMP4C, CHN1, CHP1, CHPT1, CHRAC1, CHRM1, CHRNA5, CHRNB4, CHSY1, CHUK, CHURC1, CHURC1-FNTB, CIAO3, CIART, CIBAR1, CIITA, CIMIP6, CIP2A, CIRBP, CISD1, CISD2, CIT, CITED2, CKAP2L,
CKAP4, CKAP5, CKB, CKLF, CKLF-CMTM1, CKS2, CLASP2, CLCA2, CLCC1, CLCN2, CLCN6, CLCN7, CLDN11, CLDN12, CLDN14, CLDN19, CLDN23, CLHC1, CLIC1, CLIP4, CLK2, CLK4, CLMP, CLN6, CLN8,
CLNK, CLNS1A, CLOCK, CLPX, CLSTN3, CLTC, CLUL1, CMAS, CMC1, CMIP, CMTR1, CMYA5, CNEP1R1, CNIH1, CNIH3, CNKSR2, CNNM3, CNOT1, CNOT11, CNOT2, CNOT4, CNOT6, CNOT6L, CNOT9, CNTD1,
CNTLN, CNTN1, CNTNAP2, CNTRL, COA1, COA7, COA8, COCH, COG7, COL13A1, COL14A1, COL1A1, COL1A2, COL21A1, COL22A1, COL9A1, COLEC10, COLQ, COMMD10, COMMD6, COMT, COMTD1, COP1, COPE, COPS4,
COPS7A, COPS7B, COPZ1, COQ5, COQ7, COQ8A, CORO2A, CORO7, COTL1, COX17, COX18, COX20, COX4I1, COX5B, COX7A2L, COX7C, COX8A, CP, CPA3, CPD, CPEB1, CPEB4, CPNE1, CPNE2, CPNE3,
CPNE4, CPNE5, CPNE7, CPQ, CPSF1, CPSF2, CPT1A, CR1L, CR2, CRABP1, CRACD, CRACR2B, CRBN, CREB3L4, CRELD1, CREM, CRIP2, CRISPLD2, CRKL, CROT, CRPPA, CRTC3, CRY2, CRYBB3, CS,
CSDE1, CSE1L, CSF1R, CSMD3, CSNK1G3, CSPG4, CSRP1, CST3, CST5, CSTF1, CSTF3, CSTPP1, CTBP1, CTBP2, CTDSP1, CTDSP2, CTDSPL2, CTF1, CTNNA1, CTNNA3, CTNNBL1, CTSA, CTSB, CTSD, CTSK,
CTSS, CTU2, CUEDC1, CUEDC2, CUL9, CUTA, CUTC, CWC22, CWF19L2, CXCL13, CXCL8, CYB561, CYB561A3, CYB561D2, CYB5B, CYB5D1, CYC1, CYCS, CYFIP1, CYP11A1, CYP11B1, CYP19A1, CYP1B1, CYP24A1, CYP2C8,
CYP2R1, CYP2W1, CYP3A43, CYP4F11, CYP4F22, CYP4F3, CYP51A1, CYP7A1, CYREN, CYRIB, CYTH1, DAAM1, DAGLB, DAO, DAXX, DAZAP2, DBF4, DBI, DBP, DCAF10, DCAF11, DCAF13, DCAF16, DCAF17, DCAF4,
DCLK2, DCLRE1A, DCLRE1C, DCP2, DCTN1, DCTN4, DCTN5, DCUN1D4, DCUN1D5, DDB1, DDB2, DDIT3, DDIT4, DDR1, DDX10, DDX11, DDX19B, DDX23, DDX25, DDX28, DDX39B, DDX41, DDX47, DDX5, DDX50,
DDX59, DDX60L, DEAF1, DECR1, DEF6, DELE1, DENND1B, DENND1C, DENND2B, DENND3, DENND4B, DEPDC5, DERL3, DET1, DGAT1, DGAT2, DGKA, DGLUCY, DHCR7, DHFR2, DHODH, DHRS7B, DHRSX, DHX15, DHX29,
DHX33, DHX40, DHX9, DIABLO, DIAPH1, DIMT1, DIP2A, DIP2B, DIP2C-AS1, DIPK1B, DIPK2A, DIS3L, DKKL1, DLC1, DLD, DLG1, DLG3, DLGAP1, DLGAP4, DLGAP5, DLK1, DLX2, DLX6, DMAC2L, DMC1,
DMGDH, DMPK, DMRT2, DMTF1, DMTN, DMXL1, DNA2, DNAAF11, DNAAF5, DNAH11, DNAH14, DNAH2, DNAH3, DNAH7, DNAJA2, DNAJA3, DNAJB11, DNAJB12, DNAJB9, DNAJC11, DNAJC27, DNAJC28, DNAJC5B, DNAJC6, DNAJC7,
DNAL1, DNASE1, DNM1, DNMT1, DNMT3A, DNPEP, DOC2A, DOCK2, DOCK4, DOCK7, DOK4, DOK7, DOP1B, DORIP1, DPAGT1, DPF3, DPH3, DPP10, DPP4, DPP8, DPY19L1, DPY19L3, DPY19L4, DRAM2, DRAP1,
DRC1, DRC8, DRC9, DSC3, DSCAML1, DSP, DST, DTWD1, DTYMK, DUS3L, DUSP11, DUSP14, DUSP19, DUSP2, DUSP6, DUSP7, DUSP9, DVL3, DYDC1, DYM, DYNC1H1, DYNC2I2, DYNC2LI1, DYNLL1, DYNLT4,
DYRK4, DYSF, DZIP3, E2F1, E2F4, E2F6, EAF2, EAPP, EBAG9, EBF1, EBF2, EBNA1BP2, EBPL, ECHDC2, ECI1, ECSIT, ECT2, EDC4, EDEM1, EDEM2, EDRF1, EEA1, EED, EEF1A1, EEF1A2,
EEF1AKMT2, EEF1B2, EEF1D, EEF2, EEF2K, EFCAB11, EFCAB14, EFCAB6, EFCAB7, EFHC1, EFHD1, EFL1, EFNA3, EFNA4, EFNB2, EFS, EGF, EGLN1, EGLN2, EGLN3, EGR1, EHBP1, EHD1, EHD3, EHD4,
EHF, EHHADH, EHMT1, EHMT2, EIF1, EIF1AD, EIF1B, EIF2AK1, EIF2B3, EIF2B5, EIF2D, EIF2S1, EIF2S2, EIF3A, EIF3B, EIF3F, EIF3H, EIF3I, EIF3K, EIF4A2, EIF4E2, EIF4H, EIF5, EIF6, ELF1,
ELF2, ELK4, ELL2, ELMO2, ELMOD3, ELN, ELOB, ELOC, ELOVL1, ELOVL3, EMC1, EMC2, EMC3, EMD, EML1, EML2, EML3, EML5, EMP2, ENC1, ENDOV, ENKUR, ENOSF1, ENOX1, ENPP3,
ENTPD2, ENTPD3, ENTPD5, ENTPD8, ENTREP2, ENY2, EOLA1, EP400, EP400P1, EPB41, EPB41L1, EPB41L4A, EPB41L5, EPG5, EPHA1, EPHA4, EPHA5, EPHB1, EPHB3, EPHB4, EPHX2, EPM2A, EPN3, EPPK1, EPS8,
ERAP1, ERBB4, ERC1, ERC2, ERCC1, ERCC6, ERCC8, ERG28, ERGIC1, ERGIC2, ERH, ERI2, ERICH6, ERN1, ERO1A, ERRFI1, ERV3-1, ERVW-1, ESD, ESF1, ESPL1, ESR1, ESRP2, ESRRA, ESRRB,
ESYT1, ESYT2, ESYT3, ETFA, ETFDH, ETNK2, ETS2, ETV4, ETV7, EVI5, EVL, EWSR1, EXD1, EXD2, EXD3, EXOC3L1, EXOC5, EXOC6, EXOSC4, EXOSC5, EXOSC8, EXT1, EYA1, EZH1, EZR,
F11R, F12, F2RL1, F7, FA2H, FAABTP, FAAP24, FABP2, FABP6, FADS2, FAM107B, FAM110A, FAM111A, FAM117A, FAM117B, FAM133B, FAM13A, FAM149A, FAM161A, FAM161B, FAM174B, FAM177A1, FAM178B, FAM193B, FAM204A,
FAM20A, FAM217B, FAM220A, FAM221A, FAM227B, FAM234A, FAM234B, FAM32A, FAM47E, FAM53A, FAM76A, FANCA, FANCC, FANCD2, FANCI, FANCM, FARP2, FARSA, FASTK, FASTKD5, FAT2, FBLN1, FBLN7, FBN2, FBRS,
FBXL13, FBXL15, FBXL19, FBXL2, FBXL5, FBXL6, FBXO15, FBXO16, FBXO27, FBXO38, FBXO41, FBXO45, FBXO7, FBXW2, FBXW7, FCHO2, FCMR, FDXACB1, FDXR, FECH, FEM1B, FEN1, FER1L6, FERMT2, FERMT3,
FERRY3, FEZ2, FGB, FGD3, FGD4, FGD6, FGFBP2, FGFR1, FGG, FGGY, FHL2, FHOD1, FIBCD1, FICD, FIRRM, FIS1, FITM1, FKBP11, FKBP2, FKBP3, FKBP5, FKBP9, FLAD1, FLII, FLNA,
FLOT1, FLRT3, FLT3, FLYWCH2, FMC1, FMO4, FN1, FNBP4, FNIP1, FOLH1, FOXC2, FOXK2, FOXL1, FOXN2, FOXN3, FOXP2, FOXP4, FOXRED2, FPGS, FRA10AC1, FRAS1, FRAT1, FREM1, FREM2, FRMD4A,
FRMD4B, FRMD6, FRRS1, FRS3, FRYL, FTCD, FTCDNL1, FTO, FTSJ3, FUCA1, FUT8, FUZ, FXR1, FXYD2, FYTTD1, FZD1, FZD6, FZD8, G2E3, G3BP1, G6PC3, GABARAP, GABARAPL2, GABBR1, GABBR2,
GABPA, GABPB2, GABRE, GADL1, GALK2, GALNT10, GALNT14, GALNT3, GALNT6, GALT, GAPDH, GAR1, GARIN2, GARNL3, GARS1, GAS2L1, GATA3, GATAD2A, GATAD2B, GATC, GATM, GBE1, GBGT1, GCA, GCAT,
GCDH, GCFC2, GCH1, GCK, GCLC, GCN1, GCNT2, GDAP1, GDAP2, GDI2, GDPD1, GDPD3, GDPGP1, GEM, GEN1, GET1, GET3, GET4, GFI1B, GFM1, GFM2, GFPT2, GFUS, GGA1, GGCX,
GGH, GGT1, GGT6, GHR, GIGYF2, GIMAP2, GIN1, GINM1, GIT2, GLB1, GLDC, GLG1, GLI3, GLI4, GLIS3, GLRX, GLS, GLS2, GLYR1, GM2A, GMCL1, GMFB, GMNN, GNA12, GNA13,
GNAI1, GNAS, GNB1L, GNB2, GNB5, GNG4, GNG5, GNL1, GNMT, GNS, GOLGA5, GOLGA7B, GOLGA8A, GOLGB1, GOLIM4, GOLT1B, GON4L, GORAB, GOSR2, GOT1, GPAA1, GPATCH2, GPATCH4, GPC1, GPC2,
GPHN, GPI, GPKOW, GPR107, GPR137, GPR148, GPR158, GPR160, GPR171, GPR180, GPR26, GPR3, GPR61, GPRC5A, GPRC5C, GPSM3, GPT2, GPX8, GRAMD4, GRB14, GRB2, GREB1, GRHL2, GRIN1, GRK3,
GRK4, GRK6, GRPEL1, GRSF1, GSDME, GSE1, GSPT1, GSR, GSTA3, GSTA4, GSTCD, GSTK1, GSTM4, GSTO1, GSTP1, GTF2A1, GTF2F2, GTF2H4, GTF3A, GTF3C1, GTF3C6, GTPBP2, GTPBP3, GTPBP4, GTPBP8,
GTSE1, GUCA2A, GUCD1, GUCY2C, GUSB, GVQW3, H2AC11, H2AC20, H2AC4, H2AC7, H2AJ, H2BC21, H3-3A, H3C1, H4C1, HACE1, HACL1, HACL2, HADHA, HADHB, HAGH, HAGHL, HAO1, HAPSTR1, HAS2,
HAUS1, HBB, HBEGF, HBP1, HBS1L, HCAR1, HCN2, HDAC2, HDAC7, HDC, HDDC3, HDHD5, HDLBP, HEATR3, HEATR4, HEATR5A, HECTD1, HEG1, HELZ, HEMK1, HEMK2, HENMT1, HERC1, HERC4, HERC5,
HERPUD2, HES1, HEXA, HEY1, HGH1, HID1, HIF1A, HIF3A, HIGD2A, HIKESHI, HINT1, HIP1, HIPK1, HIRIP3, HLA-DMA, HLA-DMB, HLA-DOA, HLA-F, HLCS, HLF, HLTF, HMG20A, HMGA1, HMGA2, HMGB1,
HMGCR, HMGCS1, HMGN3, HMGN4, HMOX2, HNF4G, HNRNPA0, HNRNPA3, HNRNPAB, HNRNPC, HNRNPF, HNRNPH1, HNRNPH3, HNRNPL, HOMER2, HOOK1, HOOK2, HORMAD1, HOXA6, HP, HP1BP3, HPCAL1, HPS1, HS2ST1, HS6ST2,
HSBP1, HSBP1L1, HSCB, HSD11B2, HSD17B3, HSD17B4, HSD3B2, HSDL1, HSDL2, HSF2BP, HSH2D, HSP90AA1, HSP90AB1, HSP90B1, HSPA4, HSPA4L, HSPA9, HSPB1, HSPBAP1, HSPH1, HUWE1, HVCN1, HYAL3, HYCC2, HYDIN,
HYLS1, HYOU1, IARS1, IBTK, ICA1, ICA1L, ICAM2, ICAM5, ICE2, IDH1, IDH3A, IDI2, IDUA, IER3, IER5, IFI27L2, IFI44L, IFITM10, IFNAR1, IFRD1, IFRD2, IFT140, IFT172, IFT22, IFT27,
IFT38, IFT43, IFT46, IFT56, IFT70B, IFT80, IFT81, IFT88, IGDCC3, IGF1, IGF1R, IGF2BP1, IGFALS, IGFBP5, IGHMBP2, IGLV9-49, IGSF3, IGSF5, IGSF9, IK, IKBKG, IKZF3, IKZF5, IL10RA, IL10RB,
IL13, IL13RA1, IL15RA, IL17RB, IL1RAP, IL1RN, IL20, IL20RA, IL23A, IL24, IL26, IL36A, IL4I1, IL5, IL6R, ILF2, ILF3, ILK, IMMP2L, IMMT, IMP3, IMPDH1, INAVA, INHA, INO80C,
INO80D, INO80E, INPP1, INPP5F, INPP5J, INPP5K, INPPL1, INSYN1, INTS1, INTS10, INTS12, INTS14, INTS2, INTS4, INTS6, INTS8, IP6K1, IP6K2, IPMK, IPO11, IPO13, IPO4, IPPK, IQANK1, IQCB1,
IQCE, IQCH, IQCK, IRAK3, IRAK4, IREB2, IRF9, IRX4, IRX6, ISG20L2, ISLR2, ISOC1, ISOC2, IST1, ISY1, ITFG2, ITGA5, ITGA7, ITGB2, ITGB3BP, ITGB4, ITGB5, ITLN2, ITM2B, ITPK1,
ITPKB, ITPR1, ITPR2, ITPRID2, IVD, IVNS1ABP, JADE2, JAK2, JAKMIP1, JAM2, JARID2, JCAD, JDP2, JMJD1C, JMY, JPH1, JPT2, JUNB, JUP, KANK1, KANSL3, KARS1, KAT14, KAT5, KAT7,
KAT8, KATNA1, KATNAL1, KATNAL2, KATNB1, KAZALD1, KBTBD2, KBTBD4, KBTBD6, KCNB1, KCNC1, KCNH2, KCNH5, KCNIP2, KCNIP3, KCNJ1, KCNJ15, KCNJ5-AS1, KCNJ6, KCNK13, KCNK2, KCNK5, KCNMA1, KCNN3, KCTD1,
KCTD10, KCTD14, KCTD21, KCTD3, KCTD5, KCTD9, KDM2A, KDM3A, KDM3B, KDM4B, KDM5A, KDM6A, KDM6B, KEAP1, KHDC1, KHDRBS3, KHSRP, KIAA0319L, KIAA0513, KIAA0586, KIAA1191, KIAA1217, KIAA1958, KIDINS220, KIF13A,
KIF21A, KIF23, KIF26B, KIF2A, KIF9, KIFBP, KIFC3, KIN, KLC1, KLC4, KLF10, KLF11, KLF15, KLHDC1, KLHDC10, KLHDC2, KLHDC3, KLHDC9, KLHL17, KLHL18, KLHL22, KLHL23, KLHL35, KLKB1, KLRG1,
KMT2A, KMT2C, KMT2D, KMT2E, KNL1, KPNA2, KPNA7, KPNB1, KPTN, KRABD2, KRAS, KRCC1, KRI1, KRT15, KRT18, KRT19, KRT39, KRT5, KRT7, KRT8, KRT80, KRTAP10-4, KRTAP3-1, KRTAP9-3, KRTAP9-8,
KSR1, KSR2, KTN1, L1CAM, L2HGDH, L3MBTL1, L3MBTL2, LACC1, LACTB, LACTB2, LAD1, LAMA2, LAMA5, LAMB1, LAMB3, LAMC1, LAMP1, LAMTOR2, LAMTOR5, LAP3, LARP1, LARP4, LARS1, LARS2, LATS1,
LCE2D, LCK, LCN2, LCOR, LDHA, LDHD, LDLRAD4, LEKR1, LEMD3, LENG1, LETM2, LETMD1, LFNG, LGALS3, LGALS3BP, LGMN, LHX6, LIAS, LIFR, LIG3, LIMA1, LIMD1, LIMS1, LIN54, LINGO1,
LIPE, LIPG, LIPH, LIPT2, LLGL2, LMAN1, LMAN1L, LMAN2, LMBR1, LMCD1, LMF1, LMNA, LMNB1, LMTK3, LNPEP, LNPK, LNX1, LNX2, LOC400499, LOC645967, LONP1, LPAR2, LPCAT2, LPIN2, LPP,
LRATD2, LRBA, LRCH1, LRCH4, LRFN4, LRIG1, LRIG2, LRIG3, LRP10, LRP2BP, LRRC1, LRRC14, LRRC26, LRRC27, LRRC37A3, LRRC46, LRRC49, LRRC71, LRRC75A, LRRC8B, LRRC8D, LRRC9, LRRD1, LRTOMT, LSMEM1,
LTBP3, LTBP4, LTC4S, LTK, LTO1, LTV1, LUC7L, LUC7L3, LUM, LVRN, LXN, LY6D, LYAR, LYPLAL1, LYRM2, LYRM7, LYSMD1, LYVE1, LZTR1, LZTS2, M6PR, MACIR, MACROD1, MAD1L1, MAD2L1BP,
MAF, MAFK, MAG, MAGI1, MAIP1, MALRD1, MALSU1, MAN1A2, MAN1B1, MAN2A1, MAN2A2, MAN2C1, MAP1A, MAP1LC3B, MAP1S, MAP2K7, MAP3K10, MAP3K11, MAP3K12, MAP3K13, MAP3K3, MAP3K6, MAP3K8, MAP3K9, MAP4,
MAP4K1, MAP4K3, MAPK10, MAPK14, MAPK3, MAPK6, MAPK8, MAPK8IP1, MAPKAPK3, MAPKBP1, MAPRE3, MAPT, MARCHF10, MARCHF5, MARCHF6, MARF1, MARK3, MARVELD1, MARVELD3, MAST4, MASTL, MAT1A, MAT2A, MAT2B, MATCAP2,
MATN2, MATR3, MB, MBD5, MBD6, MBNL1, MBOAT1, MBTPS1, MC3R, MCAM, MCEE, MCF2L2, MCFD2, MCL1, MCM10, MCM2, MCM3AP, MCM4, MCM6, MCM8, MCRIP2, MCTP1, MDGA2, MDK, MDM2,
MDM4, MDN1, MDS2, ME1, MEAK7, MECOM, MED12, MED13, MED13L, MED15, MED16, MED19, MED23, MED24, MED26, MED27, MEF2C, MEF2D, MEGF11, MEIOB, MEIOC, MEIS1, MEP1A, MEPCE, MESP1,
MEST, METAP1D, METAP2, METRNL, METTL13, METTL16, METTL18, METTL23, METTL25B, METTL2B, METTL4, METTL8, MEX3A, MEX3D, MFAP1, MFAP4, MFF, MFGE8, MFSD2A, MFSD6, MGAT2, MGAT4B, MGAT5, MGLL, MGME1,
MGMT, MGP, MGRN1, MIA2, MIB1, MICOS10, MICOS10-NBL1, MICU1, MICU2, MIDEAS, MIDN, MIEF1, MIF, MIMS2, MINDY1, MINDY4, MINPP1, MIPOL1, MIR1915HG, MIR9-1HG, MIS18BP1, MITD1, MITF, MIX23, MKKS,
MKRN2, MKS1, MKX, MLF1, MLH3, MLLT1, MLLT11, MLST8, MLX, MLYCD, MMAB, MMACHC, MMP16, MMP3, MMRN1, MMRN2, MNS1, MOB1A, MOB1B, MOCS2, MOGAT3, MOGS, MON2, MORC2, MORF4L1,
MOS, MOSMO, MOSPD1, MPDU1, MPHOSPH10, MPHOSPH6, MPHOSPH9, MPI, MPLKIP, MPPE1, MPZL2, MPZL3, MR1, MRFAP1, MROH6, MROH7, MRPL1, MRPL21, MRPL22, MRPL24, MRPL28, MRPL3, MRPL30, MRPL34, MRPL4
